Organism: Mus musculus
Source: singleCellBase
Tissue: Brain

Markers, PMID 32209470 (1):
- Cldn5 (claudin 5)

Cell type: Tight junction, Brain
Papers: Chronic Peripheral Inflammation Causes a Region-Specific Myeloid Response in the Central Nervous System
